OMIM Gene-Disease Associations
Organism: Homo sapiens
Source: Harmonizome
Disease- or phenotype-causing gene mutations for heritable human diseases or phenotypes curated from biomedical publications

## {nicotine addiction, susceptibility to}
Genes: CHRNA4

## retinitis pigmentosa, juvenile
Genes: AIPL1, LRAT

## [tuberculin skin test reactivity, absence of]
Genes: TST1

## [skin/hair/eye pigmentation 10, blond/brown hair]
Genes: TPCN2

## alveolar soft-part sarcoma
A soft tissue cancer that is a slow growing tumor of an unknown origin that effects children and effects young adults. (Human Disease Ontology, DOID_4239)
Genes: ASPSCR1

## episodic kinesigenic dyskinesia 2
Genes: EKD2

## burkitt lymphoma
A mature B-cell neoplasm of B-cells found in the germinal center. (Human Disease Ontology, DOID_8584)
Genes: MYC

## myokymia
Successive and rapid contractions of motor units associated with chronic nerve injury. The discharges arise from the peripheral aspects of regenerating nerves, and clinically impart a nearly continuous undulation of the body surface overlying the muscle. (Human Phenotype Ontology, HP_0002411)
Genes: KCNQ2

## inclusion body myopathy-3
A myositis that is characterized by slowly progressive weakness and wasting of both distal and proximal muscles, most apparent in the muscles of the arms and legs that can occur in a sporadic or hereditary forms. (Human Disease Ontology, DOID_3429)
Genes: MYH2

## microphthalmia, isolated, with coloboma 9
Genes: TENM3

## myelogenous leukemia, acute
Genes: ACSL6, IRF1

## neutropenia, severe congenital 2, autosomal dominant
Genes: GFI1

## ventricular tachycardia, catecholaminergic polymorphic, 3
Genes: TECRL

## {viral infection, susceptibility to}
Genes: OAS1

## growth retardation with deafness and mental retardation due to igf1 deficiency
Genes: IGF1

## adrenal hyperplasia, congenital, due to 21-hydroxylase deficiency
Genes: CYP21A2

## {west nile virus, susceptibility to}
Genes: CCR5

## {coronary heart disease, susceptibility to}
Genes: CHDS1

## amelogenesis imperfecta, type 1e
Genes: AMELX

## {alzheimer disease, pathogenesis, association with}
Genes: SORL1

## macrothrombocytopenia, autosomal dominant, tubb1-related
Genes: TUBB1

## convulsions, familial infantile, with paroxysmal choreoathetosis
Genes: PRRT2

## {hiv infection, resistance to}
Genes: CCL3

## [body mass index qtl2]
Genes: BMIQ2

## klippel-feil syndrome 1, autosomal dominant
Genes: GDF6

## epidermolysis bullosa simplex, ogna type
Epidermolysis bullosa simplex, Ogna type (EBS-O) is a basal subtype of epidermolysis bullosa simplex (EBS, see this term) characterized by sometimes widespread, primarily acral blistering. (Orphanet Rare Disease Ontology, Orphanet_79401)
Genes: PLEC

## mental retardation, x-linked 90
Genes: DLG3

## {chordoma, susceptibility to}
Genes: CHDM

## ovarian carcinoma, somatic
Genes: CDH1

## meningioma, nf2-related, somatic
Genes: NF2

